vitamin B6 binding
Mus musculus, Gene Ontology annotations

Binding to a vitamin B6 compound: pyridoxal, pyridoxamine, pyridoxine, or the active form, pyridoxal phosphate.

Identifier: GO:0070279
Parent terms: is a vitamin binding; is a heterocyclic compound binding
Child terms with annotated genes: pyridoxal phosphate binding (54); pyridoxal binding (2)
Aspect: molecular function
Evidence codes: ISO sequence orthology

Genes annotated directly (1):
- Scly (selenocysteine lyase): enables, ISO

Further genes annotated to more specific terms (54):
- Aadat (aminoadipate aminotransferase)
- Abat (4-aminobutyrate aminotransferase)
- Accs (1-aminocyclopropane-1-carboxylate synthase (inactive))
- Accsl (1-aminocyclopropane-1-carboxylate synthase (inactive)-like)
- Agxt (alanine-glyoxylate aminotransferase)
- Agxt2 (alanine-glyoxylate aminotransferase 2)
- Alas1 (aminolevulinic acid synthase 1)
- Alas2 (aminolevulinic acid synthase 2, erythroid)
- Alb (albumin)
- Cbs (cystathionine beta-synthase)
- Cisd1 (CDGSH iron sulfur domain 1)
- Csad (cysteine sulfinic acid decarboxylase)
- Cth (cystathionine gamma lyase)
- Ddc (dopa decarboxylase)
- Etnppl (ethanolamine phosphate phospholyase)
- Gad1 (glutamate decarboxylase 1)
- Gad2 (glutamic acid decarboxylase 2)
- Gadl1 (glutamate decarboxylase-like 1)
- Gcat (glycine C-acetyltransferase (2-amino-3-ketobutyrate-coenzyme A ligase))
- Gldc (glycine decarboxylase)
- Got1 (glutamic-oxaloacetic transaminase 1, soluble)
- Got1l1 (glutamic-oxaloacetic transaminase 1-like 1)
- Got2 (glutamatic-oxaloacetic transaminase 2, mitochondrial)
- Gpt (glutamic pyruvic transaminase, soluble)
- Gpt2 (glutamic pyruvate transaminase (alanine aminotransferase) 2)
- Hdc (histidine decarboxylase)
- Kyat1 (kynurenine aminotransferase 1)
- Kyat3 (kynurenine aminotransferase 3)
- Kynu (kynureninase)
- Mocos (molybdenum cofactor sulfurase)
- Mtarc1 (mitochondrial amidoxime reducing component 1)
- Mtarc2 (mitochondrial amidoxime reducing component 2)
- Nfs1 (nitrogen fixation gene 1 (S. cerevisiae))
- Oat (ornithine aminotransferase)
- Pdxdc1 (pyridoxal-dependent decarboxylase domain containing 1)
- Pdxk (pyridoxal (pyridoxine, vitamin B6) kinase)
- Phykpl (5-phosphohydroxy-L-lysine phospholyase)
- Plpbp (pyridoxal phosphate binding protein)
- Pnpo (pyridoxine 5'-phosphate oxidase)
- Psat1 (phosphoserine aminotransferase 1)
- Pygb (brain glycogen phosphorylase)
- Pygl (liver glycogen phosphorylase)
- Pygm (muscle glycogen phosphorylase)
- Sds (serine dehydratase)
- Sdsl (serine dehydratase-like)
- Sgpl1 (sphingosine phosphate lyase 1)
- Shmt1 (serine hydroxymethyltransferase 1 (soluble))
- Shmt2 (serine hydroxymethyltransferase 2 (mitochondrial))
- Sptlc1 (serine palmitoyltransferase, long chain base subunit 1)
- Sptlc2 (serine palmitoyltransferase, long chain base subunit 2)
- Sptlc3 (serine palmitoyltransferase, long chain base subunit 3)
- Srr (serine racemase)
- Tat (tyrosine aminotransferase)
- Thnsl2 (threonine synthase-like 2 (bacterial))
